# okazaki

Organism: Homo sapiens
Source: Harmonizome dataset GeneRIF Biological Term Annotations
Set type: biological term
Association: gene-biological term associations from literature-supported statements describing functions of genes
Measurement: association by literature curation

Genes (7):
DHX9, DNA2, FEN1, PCNA, POLD4, RFC1, RPA1
